# cell migration involved in mesendoderm migration

Organism: Danio rerio
Source: ZFIN single-gene phenotypes, by affected structure or process
Aspect: biological process

The orderly movement of epithelial cells from one site to another that contributes to the migration of mesendodermal tissue.

Genes whose perturbation gives this phenotype (7):
- apela (apelin receptor early endogenous ligand): (disrupted) apela<a141/a141> (AB/TL) ZDB-PUB-140317-12
- ppp1r12a (protein phosphatase 1, regulatory subunit 12A): (decreased process quality) WT + MO3-ppp1r12a ZDB-PUB-101222-18
- myo1b (myosin IB): (decreased process quality) WT + MO1-myo1b ZDB-PUB-101222-18
- def6a (DEF6 guanine nucleotide exchange factor a): (disrupted) WT + MO2-def6a ZDB-PUB-111115-2
- ezrb (ezrin b): (decreased process quality) WT + MO2-ezrb ZDB-PUB-101222-18
- pitx2 (paired-like homeodomain 2): (process quality) pitx2<ups6/ups6>; s870Tg ZDB-PUB-180629-6
- mapkap1 (MAPK associated protein 1): (decreased process quality) ml1Tg + MO2-mapkap1 ZDB-PUB-150225-2; (decreased process quality) ml1Tg + MO1-mapkap1 ZDB-PUB-150225-2

Further genes annotated to more specific terms (2):
cdh1, tdgf1

Identifier: GO:0090134
Parent terms: is a cell migration involved in gastrulation; part of mesendoderm migration
Child terms with annotated genes: establishment of cell polarity involved in mesendodermal cell migration (2)
